Organism: Homo sapiens
Source: Harmonizome dataset GeneSigDB Published Gene Signatures
Set type: PubMedID
Association: gene-PubMedID associations by PubMedID of publication reporting gene signature
Measurement: association by data aggregation

Genes (869):
AAK1 AAMDC ABCB9 ABLIM1 ACLY ACOT13 ACOT8 ACOT9 ACOX1 ACP1 ACP3 ACP5 ACTB ACTC1 ACTL6A ACTN1 ACTN2 ADAM12 ADAM19 ADAM3A ADAMDEC1 ADAR ADK ADORA2A ADPRM
ADPRS AFG2A AGFG1 AGPAT1 AGR2 AGTRAP AHRR AIMP2 AIP AKAP1 AKR1B10 AKR7A2 AKT1S1 ALDH3A1 ALX3 AMOTL2 AMPD3 AMY2A ANAPC11 ANAPC16 ANGPTL4 ANKRD17 ANKRD2 ANXA11 ANXA2
ANXA6 AOX1 AP1M1 AP2S1 AP3D1 APH1A APOA4 ARF1 ARFRP1 ARGLU1 ARHGAP45 ARHGAP9 ARHGEF1 ARHGEF3 ARHGEF7 ARID3B ARL2BP ARL4C ARL6 ARL6IP5 ARPC5L ASAP1 ASH2L ASNSD1 ATF3
ATL2 ATM ATOX1 ATP1A1 ATP2A3 ATP5F1D ATXN7L3 AUH AVPR1A AZGP1 B3GALT6 B4GALNT1 B9D1 BABAM2 BAK1 BBLN BCL2A1 BGLAP BIRC6 BNIP1 BOP1 BPHL BRD3 BRD4 BRK1
BTBD17 BZW2 C16orf89 C1QTNF1 CADM1 CAPG CAPN1 CASP8 CASP9 CAT CBFB CCDC62 CCDC93 CCL2 CCNA2 CCND3 CCNI CCR2 CCR3 CCR5 CCR7 CCZ1 CD151 CD160 CD2
CD247 CD28 CD3D CD3E CD3G CD40LG CD48 CD6 CD7 CD70 CD8A CD8B CD96 CDC34 CDC42 CDC42SE2 CDH4 CDH8 CDON CEL CELF1 CES3 CFAP100 CHMP2A CHP1
CIB1 CIITA CIT CKMT2 CLCC1 CLCN3 CLTA CNDP2 CNGA1 COA3 COCH COL1A2 COL2A1 COL6A1 COL7A1 COMMD2 COMMD3 COMMD5 COMMD6 COMMD9 COPE COPZ1 COQ3 COQ7 CORO1A
CPXM2 CRABP2 CRADD CRCT1 CREB1 CRTAM CRYBB2 CRYBG1 CRYM CSNK1G2 CSRP1 CST7 CST8 CTPS2 CTSW CUZD1 CWC22 CWF19L1 CXCR3 CYBA CYP1A1 CYP3A5 CYTIP DACH1 DBNL
DBP DCAF13 DCPS DCT DCTN3 DCX DDX1 DDX27 DGKA DHRS7B DHX40 DIDO1 DLX3 DMTF1 DNAH8 DNAI4 DNAJC15 DNAJC3 DNM1 DOHH DPCD DPEP3 DPF3 DPM3 DTD2
DTX1 DUSP11 DUSP19 DUSP2 DYM EDF1 EDIL3 EEIG1 EFS EGFR EGLN2 EGR2 EIF2B4 EIF2B5 EIF2S1 EIF4EBP2 EIPR1 ELOVL2 EMB EMC10 EMC2 ENAH ENDOG ENTPD5 ENTREP3
EOMES EPB41L1 EPHA6 EPHX1 EPN1 ESR1 ETFBKMT EVL EXT1 EYA2 EZR F13B F2 F2RL1 FADD FAM151A FAM241A FAM32A FAM3C FARS2 FARSB FASLG FBXW5 FCHO1 FGF8
FJX1 FLI1 FLNA FLNB FLNC FLT3LG FMNL1 FNBP1 FNTB FOXP1 FRYL FXYD5 FYN FZD3 G3BP1 G6PC1 G6PC2 GABARAP GABRR2 GALM GAST GCG GCGR GDAP1 GET3
GFM1 GFRA3 GGA1 GGCT GGPS1 GIMAP1 GIMAP4 GJA10 GJB2 GJB3 GLA GLIPR2 GLRB GMIP GNAI2 GNAO1 GNG3 GNGT2 GOLGA3 GOLM1 GPC1 GPD1L GPM6B GPR65 GPS2
GPX4 GRAMD2B GRAP2 GRHL2 GRIK2 GRK2 GRK6 GSTP1 GTF2A2 GTF2I GZMH GZMK GZMM H6PD HDAC7 HGS HGSNAT HIKESHI HNRNPD HOXB7 HPCAL1 HPD HPS1 HS1BP3 HSD11B1
HSD17B12 HSD3B1 HSPB8 HTATIP2 HUS1 ICOS IDI1 IDO1 IFI16 IFI35 IFIT3 IGFBP2 IGFBP7 IGHM IKBKE IL13RA2 IL16 IL17RA IL27RA IL6R IL7R ILK ILKAP IMP3 INPP5D
INTS8 IPO5 IRF7 ITFG1 ITGA4 ITGAE ITGAL ITGB1BP1 ITGB2 ITGB7 ITK ITPK1 ITPR2 IVL IYD JAGN1 JKAMP JUND KCNA7 KCNAB2 KCND2 KCNJ1 KCNJ12 KDM1A KHDRBS1
KIF9 KIFC2 KLF13 KLF2 KLF7 KLK8 KLKB1 KLRA1P KLRD1 KRT13 KRT6A KRT84 KRTCAP2 LAMA4 LAMB1 LAMTOR2 LAMTOR4 LAMTOR5 LAPTM5 LCAT LCK LDHC LEF1 LFNG LGALS3
LIPC LMNB2 LNX1 LONP2 LORICRIN LOXL1 LPIN1 LRPPRC LSM4 LTB LY6E LYPLA2 LYRM2 M6PR MAP3K2 MAP4 MAPT MARK2 MBNL1 MCRIP1 MDP1 MEA1 MED11 MED27 MEF2B
MEIS3 MELK MEPCE METTL1 METTL17 METTL8 MGST2 MICOS13 MIEN1 MKRN1 MLYCD MMP12 MOB2 MOBP MOCOS MOG MRE11 MRPL13 MRPL15 MRPL18 MRPL30 MRPL35 MRPL36 MRPL40 MRPL44
MRPL48 MRPL58 MRPS17 MRPS25 MST1 MTHFS MTX2 MYBPC3 MYG1 MYH8 MYL1 MYL11 MYO1B MYO1F MYOM2 NAA80 NANOG NAT8B NCAN NCBP1 NDRG3 NDUFA2 NDUFB2 NDUFB9 NDUFS6
NEDD4L NEDD9 NEK7 NEU1 NEUROD2 NEXMIF NFIB NFYA NIPBL NIPSNAP1 NKIRAS2 NLK NME3 NMI NODAL NPC2 NPHP4 NR1H3 NRL NSDHL NSG2 NSMCE1 NUB1 NUBP1 OCA2
OPRD1 OR10J5 ORC4 ORC5 OSBPL5 OTUD5 OXNAD1 PADI1 PADI2 PAIP2B PAX6 PC PCBP4 PCGF2 PCNP PCSK5 PDC PDE7A PDGFB PDGFRB PDYN PEA15 PES1 PEX14 PGK2
PGLYRP1 PIGK PIGT PIK3C3 PIK3CD PIM2 PINK1 PIP4K2A PKP1 PKP3 PKP4 PLEKHA1 PLK4 PLSCR1 PNKD PNKP POLG2 POLM POLR2I POU2AF1 PPDPF PPIG PPIL2 PPM1B PPM1M
PPP1R15B PPP1R17 PPP1R18 PPP1R21 PRAF2 PREB PRF1 PRKCB PRKCQ PROM1 PRPF19 PRPF6 PRSS12 PSAP PSMA2 PSMB10 PSMD10 PSMD14 PSMD9 PTEN PTGFR PTPN1 PTPN22 PTPN5 PTPRB
PTPRC PTPRCAP PTPRJ PTPRR PTPRVP PTRH1 PTX3 PYGB PYHIN1 QNG1 RAB33B RAB5C RAB7A RAB8B RABGGTB RAC1 RACGAP1 RAD51B RAD52 RASD1 RASGRP2 RBBP7 RBBP9 RBCK1 RBMS1
RBX1 RECQL RECQL5 REEP1 REEP5 RFC5 RFLNB RGN RGS10 RGS3 RHOA RHOG RHOH RING1 RIOX2 RLIM RLN1 RMDN3 RNASE1 RNASEH1 RNASEH2B RNASEK RNF14 RNF220 RP9
RPF2 RPL10A RPL28 RPL32 RPL39L RPL7 RPLP1 RPTN RRS1 RUSC1 RXRB S100A13 S1PR4 SAA1 SAG SAMHD1 SARS1 SATB1 SAYSD1 SCAMP3 SCG3 SCNM1 SCP2 SDHA SEC24C
SELL SELPLG SEMA4D SEPTIN1 SEPTIN10 SEPTIN6 SERPINA5 SERPINB4 SETD1A SGCD SGPL1 SH2D2A SH3BP1 SH3BP5 SHC3 SHISA5 SIPA1L2 SIRAL1 SIRPA SLC11A2 SLC12A7 SLC17A1 SLC26A2 SLC30A4 SLC37A4
SLC44A2 SLC5A6 SLC6A1 SLC6A4 SLPI SLU7 SMAP2 SMIM20 SMOC2 SMS SNAPC2 SNCG SNTB2 SORL1 SP100 SP4 SPAG5 SPAST SPATA13 SPEG SPIN1 SPRR1A SPSB1 SRM SRP68
SSBP2 SSTR2 SSU72 ST3GAL1 ST3GAL6 ST6GAL1 ST6GALNAC4 ST8SIA1 ST8SIA3 STARD3 STAT1 STIM1 STK3 STK38 STMN3 STX18 SUPT4H1 SWAP70 SYNRG SYT10 TAMM41 TAOK3 TAP1 TAX1BP1 TAX1BP3
TBC1D1 TBL2 TBXA2R TCF7 TCIRG1 TDRP TEKT1 TENT5C TERF2 TEX9 TFEB THUMPD1 THY1 TIMCC TIMM17B TIMP1 TIPE1 TK2 TLR6 TLR7 TMC6 TMEM134 TMEM191C TMEM229B TMEM230
TMEM234 TMEM71 TNFRSF18 TNFRSF8 TNFSF10 TNFSF8 TNK2 TNPO1 TNRC6A TOM1 TOR3A TP63 TPP1 TPRG1L TRAC TRAF3 TRAF3IP2 TRAF5 TRAK2 TRAM1 TRAPPC1 TRAPPC12 TRAPPC2L TRBC1 TRBC2
TRBV12-2 TRIAP1 TRIM3 TRIM59 TRIR TRPC4 TSHR TTC4 TTLL3 TTN TULP4 TXK TXNDC16 TXNL1 TYSND1 U2AF1L4 UBAC1 UBE2D2 UBE2H UBE2O UBFD1 UBL5 UBXN1 UCP2 UFM1
UHMK1 UNC93B1 UOX UPK2 UQCR10 UROD USE1 USP10 USP18 USP3 USP39 VAC14 VAMP4 VAV2 VDAC2 VIL1 VMA12 VPS26B VPS28 VRK3 VSNL1 VSX2 VTI1A WDTC1 WWC1
XPA XRN2 YIF1A YWHAQ ZAP70 ZBTB16 ZBTB37 ZDHHC3 ZMAT3 ZNF143 ZNF235 ZNF292 ZNF524 ZNF703 ZNF878 ZNHIT1 ZNRF2 ZPR1 ZSWIM7

Gene set: 17009876-tableS1b
Study: PMID:17009876
Link: http://genesigdb.org/genesigdb/signaturedetail.jsp?signatureId=17009876-tableS1b
